Organism: Homo sapiens
Source: Harmonizome dataset InterPro Predicted Protein Domain Annotations
Set type: protein domain
Association: protein-protein domain associations by sequence similarity to domain signatures
Measurement: association by computational motif search

Genes (27):
- AFG2A (AAA ATPase AFG2A)
- AFG2B (AAA ATPase AFG2B)
- AFG3L2 (AFG3 like matrix AAA peptidase subunit 2)
- ATAD1 (ATPase family AAA domain containing 1)
- ATAD2 (ATPase family AAA domain containing 2)
- ATAD2B (ATPase family AAA domain containing 2B)
- BCS1L (BCS1 ubiquinol-cytochrome c reductase complex chaperone)
- FIGN (fidgetin, microtubule severing factor)
- FIGNL1 (fidgetin like 1)
- KATNA1 (katanin catalytic subunit A1)
- KATNAL1 (katanin catalytic subunit A1 like 1)
- NSF (N-ethylmaleimide sensitive factor, vesicle fusing ATPase)
- NVL (nuclear VCP like)
- PEX1 (peroxisomal biogenesis factor 1)
- PEX6 (peroxisomal biogenesis factor 6)
- PSMC1 (proteasome 26S subunit, ATPase 1)
- PSMC2 (proteasome 26S subunit, ATPase 2)
- PSMC3 (proteasome 26S subunit, ATPase 3)
- PSMC4 (proteasome 26S subunit, ATPase 4)
- PSMC5 (proteasome 26S subunit, ATPase 5)
- PSMC6 (proteasome 26S subunit, ATPase 6)
- SPAST (spastin)
- TRIP13 (thyroid hormone receptor interactor 13)
- VCP (valosin containing protein)
- VPS4A (vacuolar protein sorting 4 homolog A)
- VPS4B (vacuolar protein sorting 4 homolog B)
- YME1L1 (YME1 like 1 ATPase)

Gene list: ATPase, AAA-type, conserved site
Link: https://www.ebi.ac.uk/interpro/entry/IPR003960
